# cellular response to retinoic acid

Organism: Xenopus laevis
Source: Gene Ontology annotations
Aspect: biological process
Evidence codes: IDA direct assay; IEP expression pattern; ISS sequence or structural similarity

Any process that results in a change in state or activity of a cell (in terms of movement, secretion, enzyme production, gene expression, etc.) as a result of a retinoic acid stimulus.

Genes annotated directly (6):
- osr1.L (odd-skipped related transcription factor 1 L homeolog): acts upstream of or within, IEP PMID:21281489
- pax8.L (paired box 8 L homeolog): acts upstream of or within, IEP PMID:21281489
- ripply3.S (ripply transcriptional repressor 3 S homeolog): acts upstream of or within, IDA PMID:22354841
- tbx1.L (T-box 1 L homeolog): acts upstream of or within, ISS
- tbx1.S (T-box 1 S homeolog): acts upstream of or within, IDA PMID:22354841
- tesc.L (tescalcin L homeolog): acts upstream of or within, ISS

Identifier: GO:0071300
Synonyms: cellular response to vitamin A acid
Parent terms: is a response to retinoic acid; is a cellular response to lipid; is a cellular response to oxygen-containing compound
